Organism: Saccharomyces cerevisiae S288C
Source: Gene Ontology annotations
Aspect: molecular function
Evidence codes: IBA biological aspect of ancestor; IDA direct assay; IEA electronic annotation; IMP mutant phenotype

Genes annotated directly (3):
- DLD1: enables, IMP PMID:8492799; IEA; IBA
- DLD2: enables, IDA PMID:10509019; IEA
- DLD3: enables, IDA PMID:10509019; IEA

GO term: D-lactate dehydrogenase (cytochrome) activity
Catalysis of the reaction: (R)-lactate + 2 [Fe(III)cytochrome c] = 2 [Fe(II)cytochrome c] + 2 H+ + pyruvate.
Identifier: GO:0004458
Synonyms: (R)-lactate:ferricytochrome-c 2-oxidoreductase activity
Parent terms: is a oxidoreductase activity, acting on the CH-OH group of donors, cytochrome as acceptor; is a D-lactate dehydrogenase activity
